Term: urinary system disease
Species: Homo sapiens
Database: DISEASES (Jensen lab), knowledge channel; confidence from 1 to 5
Description: A disease of anatomical entity that is located in kidney, ureter, bladder and urethra.
Identifier: DOID:18
Synonyms: ABNORMALITY OF THE URINARY SYSTEM; non-neoplastic urinary tract disease; urinary system disorder; urinary tract disease; urological disease; urological diseases
Parent terms: is a Urogenital Diseases
Child terms with annotated genes: urofacial syndrome (1); urolithiasis (14); ureteral disease (19); bladder disease (46); urinary system cancer (42); kidney disease (132); Urination Disorders (9)

Genes annotated directly (2):
- SAA1 (serum amyloid A1): confidence 4, AmyCo
- SAA2 (serum amyloid A2): confidence 4, AmyCo

Genes annotated directly: confidence 5, MedlinePlus | confidence 4, UniProtKB-KW (23):
CEP83, AVP, KCNJ1, NEK8, NPHP4, INVS, CLCNKA, SLC12A1, ZNF423, SLC7A9, NPHP3, AQP2, CEP164, NPHP1, SLC3A1, TMEM67, CLCNKB, ANKS6, WDR19, TTC21B, GLIS2, BSND, AVPR2

Genes annotated directly: confidence 5, MedlinePlus (77):
AMER1, ARID1A, ATM, BMP4, CASR, CCNE1, CDKN1A, CDKN2A, CLCN5, CLDN14, CREBBP, CTNNB1, CYP27B1, DGCR8, DROSHA, DSTYK, ELF3, EP300, ERBB2, EYA1, FAT1, FGF23, FGFR3, FRAS1, FREM1,
FREM2, GREB1L, GRIP1, H19, HLA-DPB1, HNF1B, HRAS, IGF2, IL1RN, KDM6A, KL, KMT2A, KMT2B, KMT2C, KMT2D, LAMB2, MDM2, NPHS1, NPHS2, OCRL, ORAI1, PAX2, PIGA, PIGT, PIK3CA,
PKD1, PKD2, PKHD1, PLCE1, POU6F2, PTEN, RAC1, RAF1, RB1, REST, RHOB, SALL1, SCNN1B, SCNN1G, SIX1, SIX2, SIX5, SLC12A3, SLC26A1, SOX17, SPP1, SPTAN1, STAG2, TBX18, TP53,
WNT4, WT1

Genes annotated directly: confidence 4, UniProtKB-KW (22):
C1GALT1C1 C3 CD46 CEP290 CFB CFH CFHR1 CFHR3 CFHR5 CFI DCDC2 DGKE IFT54 IQCB1 MAGED2 MAPKBP1 SDCCAG8 SLC41A1 THBD UMOD WFS1 XPNPEP3

Further genes annotated to more specific terms (36):
KCNE5, PEX12, SMARCB1, MYH9, SCARB2, PEX3, PEX2, PEX6, SMARCAL1, PEX26, PAX6, COL4A4, HPSE2, COL4A3, BCS1L, HOGA1, GRHPR, SMARCA4, PEX14, PEX13, AGXT, PEX11B, BDNF, PIK3R1, PEX1,
APRT, AMMECR1, ACSL4, CISD2, PEX19, SLC6A19, PEX5, PEX10, LRP2, COL4A5, PEX16
